TG(24:0/24:1(15Z)/20:5(5Z,8Z,11Z,14Z,17Z))
Homo sapiens, Harmonizome dataset HMDB Metabolites of Enzymes

Link: http://www.hmdb.ca/metabolites/HMDB47361
Set type: metabolite
Association: protein-metabolite associations by manual literature curation
Measurement: association by literature curation

Genes (34):
- APOA5 (apolipoprotein A5)
- PNPLA4 (patatin like domain 4, phospholipase and triacylglycerol lipase)
- PLB1 (phospholipase B1)
- CPT1A (carnitine palmitoyltransferase 1A)
- SLC27A1 (solute carrier family 27 member 1)
- APOA1 (apolipoprotein A1)
- LIPG (lipase G, endothelial type)
- CPT2 (carnitine palmitoyltransferase 2)
- PNPLA3 (patatin like domain 3, 1-acylglycerol-3-phosphate O-acyltransferase)
- LIPE (lipase E, hormone sensitive type)
- APOE (apolipoprotein E)
- MTTP (microsomal triglyceride transfer protein)
- LIPC (lipase C, hepatic type)
- MOGAT3 (monoacylglycerol O-acyltransferase 3)
- DGAT2 (diacylglycerol O-acyltransferase 2)
- APOA4 (apolipoprotein A4)
- CETP (cholesteryl ester transfer protein)
- LIPF (lipase F, gastric type)
- CES1 (carboxylesterase 1)
- MOGAT1 (monoacylglycerol O-acyltransferase 1)
- MGLL (monoglyceride lipase)
- CD36 (CD36 molecule (CD36 blood group))
- P4HB (prolyl 4-hydroxylase subunit beta)
- APOB (apolipoprotein B)
- PNLIPRP2 (pancreatic lipase related protein 2 (gene/pseudogene))
- LIPA (lipase A, lysosomal acid type)
- CPT1B (carnitine palmitoyltransferase 1B)
- LPL (lipoprotein lipase)
- PNLIPRP1 (pancreatic lipase related protein 1)
- PNLIP (pancreatic lipase)
- MOGAT2 (monoacylglycerol O-acyltransferase 2)
- DGAT1 (diacylglycerol O-acyltransferase 1)
- APOC3 (apolipoprotein C3)
- CEL (carboxyl ester lipase)
